EBF3 (EBF transcription factor 3)
Homo sapiens, ChEA3 tissue library, breast

Content: genes co-expressed with the factor in samples of this tissue

Co-expressed genes (300):
FABP4, FHL1, RARRES2, LDB2, CDO1, TEK, EBF1, COX7A1, CHRDL1, GDF10, TRDN, RHOXF1, LPL, CES1P1, EGFL6, TNNT3, CYYR1, ECSCR, CTD-2026G22.1, PLIN1, SLN, RCAN2, AQP7P2, FOLR2, MYL2,
EBF2, MYF6, TBX15, AC002985.3, KDR, SEL1L2, MMP27, FBXL5, PTPRB, PPP1R14A, FMO2, FAM13C, DCLRE1CP1, DHRS7C, ANGPTL8, DHDDS, CD34, CES1, ART5, FGF16, PDE2A, MAP7D1, AMPD1, AQP7, TRIM63,
RP5-874C20.8, CLEC3B, SERPINF1, BTNL9, VIT, CIDEA, SBK3, LEP, CCDC178, HPGDS, SNCG, HSPB2-C11orf52, MYOT, REM1, DBX2, CD36, ASPH, RNASE1, CD81, PCDH12, DGAT2, MEOX2, SLIT3, CNRIP1, CFD,
APOLD1, AIFM2, CLEC14A, CATSPER3, SVEP1, GYG2, CTD-2528L19.4, PLAC9, LILRB5, ECM2, MEOX1, TOMM20L, NOSTRIN, PTH1R, HSPA12B, CD300LG, FAH, GIMAP8, DPT, CDH5, CCL15-CCL14, BMX, SEMA3G, CAT, TNN,
CCL14, CCDC69, FAM149A, DAAM2, SMTNL1, S1PR1, SNCB, AL365273.1, VEGFD, LYVE1, GSN, DIPK2B, AOC3, GPIHBP1, RAMP2, AC002310.11, ADGRL4, ADAMTS5, MFAP4, GPX4, EPAS1, NPR1, JAM2, ANK2, ITIH5,
CHURC1-FNTB, ANGPTL2, GPR34, SCN4B, TNNI2, ROBO4, RP11-578F21.6, PDZRN3, GIMAP6, CRHBP, MYH1, TNNI1, GJA4, PALMD, LHFPL6, KCTD12, CXCL12, RBP7, COL6A6, ABCA8, PALM2AKAP2, RP5-1052I5.2, IRX6, ATOH8, ADCY4,
ENPEP, ANGPTL1, JCAD, ARHGEF6, HOXD8, ITSN1, C1orf54, ENPP2, OLFML1, SERPING1, LGALS12, THBS4, SPTBN1, SCARA5, PFN4, SASH1, IGSF10, FILIP1L, SCN4A, HSPB6, EMCN, AQP1, EGFLAM, F8, TCN2,
ACACB, LMOD1, ARHGEF15, TIE1, AFAP1L1, KCNAB1, LARP4P, PLPP3, FAM162B, ARHGAP31, PECAM1, ITGA9, ITGA7, INMT-MINDY4, APOL3, ANGPTL5, SPARCL1, PARM1, ARHGEF25, ARHGEF40, EPHX1, ACVRL1, KANK3, PODN, ZBTB47,
NRAP, ACTN2, PHLDB1, RHOJ, PLSCR4, VWF, ZNF423, RASD1, CD302, ADAM33, PLPP1, GPX3, CPXM2, FBLN5, CCDC3, SIK2, ANKRD29, SORBS1, AQP7P1, PKDCC, HFM1, KCNIP2, PLVAP, FLT1, CIDEC,
EGFL7, CD93, DDR2, GPRC5B, ZDHHC1, ETFDH, CLDN5, DCN, ZNF833P, TNS1, OGN, PI16, PDK4, TGFBR3, GALNT16, DES, MCAM, RASIP1, A2M, CLCN1, ALDH1A2, FZD4, UCP1, COL15A1, PMF1-BGLAP,
ENO3, MYOZ1, TMEM37, C14orf180, CSF1R, P2RY14, EHD2, CUTC, PLN, PCOLCE2, ZCCHC24, C1QTNF7, ARPC4-TTLL3, CYBRD1, PPP1R12B, TMEM255A, KLF2, PEAR1, CPNE2, DOCK11, FXYD6, MTIF3, DHRS12, MMP23A, CBLN1,
SNTA1, CYGB, HSPB7, TACC1, CA4, C1QTNF1, RGL1, LAMA4, IGF1, PLAAT5, RERGL, PDGFD, MYOM1, ADGRA2, TCF15, DRC1, GIMAP1-GIMAP5, RGCC, RAI2, ZKSCAN8P1, TCF4, ENG, ADH1B, NDRG2, SHE
